# Polr2a (polymerase (RNA) II (DNA directed) polypeptide A)

Organism: Mus musculus
Source: RegNetwork

Targets (62):
- Actb (actin, beta)
- Adcy1 (adenylate cyclase 1)
- Adcy10 (adenylate cyclase 10)
- Adcy2 (adenylate cyclase 2)
- Adcy3 (adenylate cyclase 3)
- Adcy4 (adenylate cyclase 4)
- Adcy5 (adenylate cyclase 5)
- Adcy6 (adenylate cyclase 6)
- Adcy7 (adenylate cyclase 7)
- Adcy8 (adenylate cyclase 8)
- Adcy9 (adenylate cyclase 9)
- Aire (autoimmune regulator)
- Ak3 (adenylate kinase 3)
- Cdk9 (cyclin dependent kinase 9)
- Ctps1 (cytidine 5'-triphosphate synthase 1)
- Ctps2 (cytidine 5'-triphosphate synthase 2)
- Eloa (elongin A)
- Entpd1 (ectonucleoside triphosphate diphosphohydrolase 1)
- Entpd2 (ectonucleoside triphosphate diphosphohydrolase 2)
- Entpd3 (ectonucleoside triphosphate diphosphohydrolase 3)
- Entpd8 (ectonucleoside triphosphate diphosphohydrolase 8)
- Esrrb (estrogen related receptor, beta)
- Eya3 (EYA transcriptional coactivator and phosphatase 3)
- Ezh2 (enhancer of zeste 2 polycomb repressive complex 2 subunit)
- Foxp3 (forkhead box P3)
- Gas5 (growth arrest specific 5)
- Gata4 (GATA binding protein 4)
- Gpbp1 (GC-rich promoter binding protein 1)
- Gucy1a1 (guanylate cyclase 1, soluble, alpha 1)
- Gucy1a2 (guanylate cyclase 1, soluble, alpha 2)
- Gucy1b1 (guanylate cyclase 1, soluble, beta 1)
- Gucy1b2 (guanylate cyclase 1, soluble, beta 2)
- Gucy2c (guanylate cyclase 2c)
- Gucy2d (guanylate cyclase 2d)
- Gucy2e (guanylate cyclase 2e)
- Gucy2f (guanylate cyclase 2f)
- Hnrnpu (heterogeneous nuclear ribonucleoprotein U)
- Irf1 (interferon regulatory factor 1)
- Itpa (inosine triphosphatase (nucleoside triphosphate pyrophosphatase))
- Lefty1 (left right determination factor 1)
- Leo1 (Leo1, Paf1/RNA polymerase II complex component)
- Nf1 (neurofibromin 1)
- Nfya (nuclear transcription factor-Y alpha)
- Nme1 (NME/NM23 nucleoside diphosphate kinase 1)
- Nme2 (NME/NM23 nucleoside diphosphate kinase 2)
- Nme3 (NME/NM23 nucleoside diphosphate kinase 3)
- Nme4 (NME/NM23 nucleoside diphosphate kinase 4)
- Nme5 (NME/NM23 family member 5)
- Nme6 (NME/NM23 nucleoside diphosphate kinase 6)
- Nme7 (NME/NM23 family member 7)
- Npr1 (natriuretic peptide receptor 1)
- Npr2 (natriuretic peptide receptor 2)
- Nsd2 (nuclear receptor binding SET domain protein 2)
- Ntpcr (nucleoside-triphosphatase, cancer-related)
- Nudt2 (nudix hydrolase 2)
- Pklr (pyruvate kinase liver and red blood cell)
- Pkm (pyruvate kinase, muscle)
- Pnpt1 (polyribonucleotide nucleotidyltransferase 1)
- Rnf2 (ring finger protein 2)
- Smarca4 (SWI/SNF related, matrix associated, actin dependent regulator of chromatin, subfamily a, member 4)
- Smyd2 (SET and MYND domain containing 2)
- Smyd3 (SET and MYND domain containing 3)
